# heterotrimeric G-protein complex

Organism: Homo sapiens
Source: Harmonizome dataset GO Cellular Component Annotations 2025
Set type: cellular component
Association: gene-cellular component associations from curated gene annotations
Measurement: association by literature curation

Any of a family of heterotrimeric GTP-binding and hydrolyzing proteins; they belong to a superfamily of GTPases that includes monomeric proteins such as EF-Tu and RAS. Heterotrimeric G-proteins consist of three subunits; the alpha subunit contains the guanine nucleotide binding site and possesses GTPase activity; the beta and gamma subunits are tightly associated and function as a beta-gamma heterodimer; extrinsic plasma membrane proteins (cytoplasmic face) that function as a complex to transduce signals from G-protein coupled receptors to an effector protein. (Gene Ontology, GO_0005834)

Genes (35):
GNB3, GNA13, GNAI1, GNAT1, GNG14, GNB1, GNB4, GNG5B, GNAI3, GNAL, GNA11, GNA15, GNG3, GNGT1, GNG2, GNG13, GNA12, GNB5, GNA14, GNG7, GNG12, GNG8, GNAQ, GNAT3, GNAS,
GNGT2, GNG5, GNAO1, GNAI2, GNG11, GNG4, GNAT2, GNB2, GNAZ, GNG10

Link: http://amigo.geneontology.org/amigo/term/GO:0005834
